# RBM20

Organism: Homo sapiens
Source: Enrichr library Enrichr Submissions TF-Gene Coocurrence
Set type: genes that most often occur with a transcription factor in gene lists submitted by users
Resource: http://amp.pharm.mssm.edu/Enrichr

Genes (299):
ABCA1 ABLIM1 ACKR3 ACTA2 ACTC1 ACTN2 ADAMTS1 ADM AFAP1L2 AHNAK AKAP12 AKAP6 ALDH1A1 ALDH1A2 ALPK2 ALPL ANK1 ANK2 ANK3 ANKRD1 ANTXR2 ANXA1 ARID5B ATF3 ATP1A2
AURKB BACH2 BAMBI BCAR3 BHLHE40 BMP7 BMPER BTG2 CA2 CACNA1A CACNA1C CACNA2D1 CADM1 CADPS2 CASZ1 CCDC3 CCN1 CCN2 CDH13 CDH2 CDK6 CELSR1 CGNL1 CHD6 CHST15
COBL COL1A1 COL3A1 COL4A1 COL4A2 COL5A1 COL5A2 COLEC11 CRYAB CSRP2 CXCL10 CXCL12 CXCR4 CYP1B1 DACH1 DCLK1 DDIT4 DDIT4L DDR2 DGKI DLC1 DPYSL2 DSP DTNA DUSP4
DUSP5 EBF3 EDNRB EFNA5 EFNB2 EGLN3 EGR1 ELMO1 EMILIN2 EPHA4 ESRRG ETS1 ETV5 FAT3 FBXO32 FGFR1 FGFR2 FHL2 FHOD3 FILIP1 FLNC FLRT2 FNDC5 FOS FOXC1
FRAS1 FRZB FST FZD4 FZD9 GADD45A GADD45G GAS1 GASK1B GDF15 GHR GJA1 GMPR GRB10 H19 HEY1 HHAT HMCN1 HOOK1 HOOK2 HOPX HSPB8 ID3 IFITM1 IGF1R
IGFBP3 IGFBP5 IQGAP2 IRS1 IRS2 KALRN KANK1 KCNMA1 KIAA1217 KIF26B KIF5C KIT LAMA1 LAMA2 LAMC2 LDB3 LEF1 LGALS12 LIMCH1 LMO7 LOXL2 LPAR1 LRIG1 MAFB MAN1C1
MCC MEF2C MEIS1 MEIS2 MGLL MLF2 MN1 MPPED2 MRTFA MTUS1 MYH10 MYLK3 MYO10 MYOM1 NAV2 NCALD NCAM1 NCKAP5 NCOA3 NDRG1 NEBL NELL2 NEXN NFIA NFIB
NIBAN1 NOL6 NPPC NPR3 NRP1 NRP2 NTRK2 NUAK1 OBSCN OLFML2A OSER1 PALLD PARM1 PBX1 PCDH7 PCDHB16 PDE4B PDE4D PDE4DIP PDGFRA PDK4 PDLIM3 PDZRN3 PIK3R1 PITRM1
PKNOX2 PKP2 PLCE1 PLEKHA6 PLEKHA7 PLXNA2 PMEPA1 POPDC1 PPARGC1A PPP1R3C PRDM16 PREX1 PRG2 PRICKLE1 PRKCSH PRSS23 PRUNE2 PTN PTP4A3 PTPN13 PXDN RARB RBM24 RBP1 RCAN2
RETREG1 RFTN1 RGMA RGS2 RHOU ROBO1 ROR2 RORA RYR2 SATB1 SEL1L3 SEMA6A SEMA6D SERPINB8 SERPINE2 SFRP2 SGK1 SH3RF2 SHISA2 SIPA1L2 SIX1 SLC1A3 SLC47A1 SLC8A1 SLIT3
SMIM29 SMOC1 SNTB1 SORBS1 SORBS2 SORCS2 SORL1 SOX6 SOX9 SPON1 SPP1 STC2 SULF1 SULF2 SYNM SYNPO SYNPO2 SYNPO2L TENM4 TENT5A TENT5C TESC TGFB2 TGFBI TGFBR3
TGM2 THBS1 TIMP3 TINAGL1 TMOD1 TNC TNFRSF19 TNNT1 TNNT2 TNS1 TNS3 TPM1 TSPAN18 TTN TXNIP USP2 VCAN VIM VLDLR VSIG2 WNT5A ZBTB16 ZFHX4 ZMIZ1
